# TBX20 (T-box transcription factor 20)

Organism: Homo sapiens
Source: ChEA3 tissue library, colon
Content: genes co-expressed with the factor in samples of this tissue

Co-expressed genes (300):
RP11-415I12.2, INTS13, KRT76, MRPS35, RBM11, RP11-540B6.3, G3BP1, NPM1, HMMR, STK38L, SMC2, TRMT6, PSMG1, HSPD1, LRRN4, STRAP, RFC3, SLC25A24P2, TOMM34, TXLNG, PARPBP, GS1-304P7.2, EIF2S2, AZGP1P2, COX7A2P1,
RHOBTB3, AC010492.2, GLMN, ENTR1P2, SSB, ELK2AP, RLN2, RP11-151G12.2, NARS2, RAD51AP1, WDR82P1, PRIM1, LDHB, NIFK, NANP, PPM1H, CEBPZ, GFM2, MZT1, CYP4X1, MED21, AURKA, GNPDA1, RBBP7, SMC1A,
GART, PUS7, LARP4, RP11-564D11.3, CBX3, AC074338.5, TAAR6, THAP12P3, CDK4, SLC38A8, GLS2, SPRR1B, LOXL4, RP11-29H23.7, MAP7D2, RIOK2, ACTL6A, CCNB1, TSEN15, TTLL13, NFE2L3, FOXL2, EIF2S3, SUV39H2, GPSM2,
TREHP1, XPOT, ABITRAM, CDC25C, CSTF2, CSE1L, RHOT1P1, STK26, NUDT15, NUP88, YARS2, RP11-341D18.5, PRB2, RPAP3, XPO4, NEMP1, PTGES3, EN2, RINT1, EIF1AX, NETO2, ATP5F1B, HLA-Z, DNM1L, DSC3,
UTP14A, RP11-299J3.6, WDR36, FASTKD5, KLRG2, CKS2, PRKD3, LIMS1, VBP1, IZUMO1R, MAGEB6, DHFR, TPX2, RPL36AP26, RP11-50D9.4, STYXL2, ERGIC2, AC073415.2, ENOX2, CENPH, TARS2, ARG2, LBR, MRPL3, PLA2G3,
ZWILCH, MTIF2, RP11-201O14.2, GINS1, CCNG1, FAM81A, RP11-216L13.21, TWF1, RAN, SLC1A3, FOXG1, XTBD1, RPF2, SNRPE, DARS1, DTL, DNAAF8, INTS7, ODAD4, SMC4, CST9, IGFL1P1, KARS1, EDARADD, DNAJC2,
ASB4, WNT6, RAP1AP, PHF6, SERBP1, STRA6, UBA2, ZBTB33, CDKN3, RECQL, SCML1, SENP1, DCUN1D5, PNO1, CTD-2200P10.1, ANP32E, FADS1, BRCA1, PRMT3, DDIAS, LDHA, JADE3, FAM216A, SSBP1, FIGNL1,
CLNS1A, RPP40, DBF4, LACTB2, MRPL51, HPRT1, SAMD5, ZC3H15, KCNJ5-AS1, RUMY4, SPRR1A, MBLAC2, PSPH, EIF5A2, ETF1, RP11-156P1.2, M6PR, DGKZP1, BORA, VPS33A, BRCC3, TMEM126B, GOLT1B, H1-3, CKAP2,
NUDCD1, RASSF10, PRR18, AMMECR1, NOP2, TDG, IL36RN, DDX18, EPRS1, PASD1, MRPL19, ECT2, SACK1A, ITPR2, XKRX, CPSF3, RBL1, MANSC4, RP11-439A17.5, XPO1, IDE, NUP37, TRUB1, PUM3, SLF1,
ALG8, PAICS, H4C9, ALX1, RACGAP1, GMPS, TSFM, GFM1, EIF2S1, OXCT1, UPF3B, APEX2, NOL10, MRPS27, CKAP2L, MAPRE1, HACD3, NFE2L3P1, AC112229.6, PSMA1, AC010970.2, NANOS1, DHFRP1, GXYLT1, LRR1,
HMGB1, CCT2, IPO7, MRPL50, CCDC138, EIF3M, TSR1, COPS3, DSN1, AASDHPPT, XRN2, H4C10P, PSMD5, TM7SF3, DENR, SUV39H1, PEX5, AC009237.17, AC009238.7, AIMP2, AC021106.1, NONO, NSMF, CCT4, CENPI,
TTK, KRT37, DCAF13, CCNB2, RPE, PPIA, HOXC11, AC004381.6, PDCD5, TRMT10C, BMAL2, DLAT, SP3P, ERCC6L, APCDD1, OLA1, VDAC1, SF3A3, RPL39P6, EXOSC8, YEATS4, MSH6, STXBP1, FAM111B, NODAL
